Organism: Caenorhabditis elegans
Source: WormBase anatomy annotations
Further genes annotated only to more specific terms: 21856

Genes expressed here (248):
- abce-1: WBPaper00028961
- affl-2: WBPaper00059863
- ain-2: WBPaper00031252
- akap-1: WBPaper00027758; WBPaper00050200
- alfa-1: WBPaper00054449
- alg-1: WBPaper00029211
- alg-2: WBPaper00029211
- alx-1: WBPaper00031193
- anc-1: WBPaper00005468
- asb-2: WBPaper00028999
- B0272.3: WBPaper00002319
- B0272.4: WBPaper00002319
- bar-1: WBPaper00032331
- bet-1: WBPaper00036007
- bpnt-1: WBPaper00049793
- C38H2.2: WBPaper00027670
- cand-1: WBPaper00036713
- ccar-1: WBPaper00054480
- cdc-42: WBPaper00002544
- cdc-48.1: WBPaper00006474; WBPaper00060254
- cdl-1: WBPaper00005142
- cec-1: WBPaper00002566
- ced-10: WBPaper00002544; WBPaper00029000
- ced-3: partial, WBPaper00029147
- ced-4: WBPaper00049679
- ced-9: WBPaper00049679
- ceh-88: WBPaper00046864
- ceh-93: WBPaper00046864
- chat-1 (CDC50 family protein chat-1): WBPaper00037899
- chd-1: WBPaper00062707
- chdp-1: WBPaper00049835; WBPaper00064654
- clh-5: WBPaper00004423
- clk-1: WBPaper00003475
- clk-2: WBPaper00004941
- coh-1: WBPaper00005937
- crld-1: WBPaper00055605
- crn-1: WBPaper00005857
- csp-3: WBPaper00032164
- csr-1 (Piwi domain-containing protein): WBPaper00031214
- cup-2: WBPaper00033458
- cye-1: partial, WBPaper00005708
- daf-15 (Raptor N-terminal CASPase-like domain-containing protein): WBPaper00064064
- daf-16: WBPaper00005025; WBPaper00064632
- daf-41: WBPaper00059745
- dbt-1: WBPaper00048986
- ddi-1: WBPaper00049977
- ddx-52: WBPaper00060602
- dlat-1: WBPaper00038374
- dnj-11: WBPaper00031670
- dpff-1: WBPaper00053111
- dpy-22: WBPaper00050855
- dpy-26: WBPaper00002605
- drh-3: WBPaper00031214
- dvc-1: WBPaper00041617
- dve-1: WBPaper00031084
- eas-1: WBPaper00060800
- eel-1: WBPaper00035946
- egl-27: WBPaper00003450; WBPaper00003578
- egl-30: WBPaper00006314
- egl-38: WBPaper00041419
- ego-2: WBPaper00030823
- eif-3.K: WBPaper00041105; WBPaper00050195
- elpc-1: WBPaper00035920
- elpc-3: WBPaper00035920
- eor-1: WBPaper00035551; WBPaper00054564
- epg-6: WBPaper00039980
- eya-1: WBPaper00056425
- F08G2.9: WBPaper00050053
- fem-1: WBPaper00002504
- fic-1 (Protein adenylyltransferase fic-1): WBPaper00049562
- fld-1: WBPaper00055850
- frm-1: WBPaper00038274
- gadr-1: WBPaper00038341
- gcc-1: WBPaper00053617
- gck-2: WBPaper00055163
- glod-4: WBPaper00031464
- gro-1: WBPaper00004884
- gst-4: uncertain, WBPaper00031184
- gtbp-1 (Ras GTPase-activating protein-binding protein gtbp-1): WBPaper00057142; WBPaper00062147
- gtf-2H1: WBPaper00062203
- gtf-2H5: WBPaper00062203
- ham-3: WBPaper00042069
- hcf-1: WBPaper00031249; WBPaper00032232
- hda-3: WBPaper00027148
- hif-1: WBPaper00004762
- hira-1: WBPaper00059739
- his-24: WBPaper00004630 | partial, WBPaper00028983
- his-71: WBPaper00028342
- his-72: WBPaper00028342; WBPaper00061920
- his-9: WBPaper00040574
- hlh-2: WBPaper00050855
- hmg-1.1: WBPaper00029055 | uncertain, WBPaper00027683
- hmg-1.2: WBPaper00003453
- hpk-1: WBPaper00053206
- hpl-1: WBPaper00005176
- hpl-2: WBPaper00005176
- hrpa-1: WBPaper00013439
- hrpf-1 (RRM domain-containing protein): WBPaper00006029
- hrpr-1: WBPaper00024309
- hsf-1: WBPaper00039792
- hsp-90: WBPaper00059745 | partial, WBPaper00006057
- htz-1: WBPaper00032180
- ife-2: partial, WBPaper00004940
- ife-4: partial, WBPaper00004940
- ina-1: WBPaper00002850
- ints-6: WBPaper00028418
- ire-1: WBPaper00024285
- isw-1: WBPaper00027681
- isy-1: WBPaper00054192
- jmjd-1.2: WBPaper00050709
- kin-20 (Casein kinase I isoform delta): WBPaper00059048
- let-19: WBPaper00050855
- let-363: WBPaper00005456
- let-526: WBPaper00059394
- letm-1: WBPaper00030827
- lin-15B (Protein lin-15B): WBPaper00037946
- lin-3: partial, WBPaper00039902
- lin-35: WBPaper00003329
- lin-37: WBPaper00028753
- lin-53: WBPaper00003329
- lin-54: WBPaper00028753
- lin-61: WBPaper00029251
- lit-1: partial, WBPaper00040113
- lmn-1: WBPaper00004416
- lpr-5: partial, WBPaper00026629
- lsy-2 (Zinc finger protein lsy-2): WBPaper00027031
- lsy-22: WBPaper00036225
- mab-10: WBPaper00055982
- manf-1: WBPaper00055101
- math-33 (Ubiquitin carboxyl-terminal hydrolase 7): WBPaper00041782
- mbk-1: WBPaper00005756
- mbl-1 (Muscleblind-like protein): WBPaper00065972
- mdt-28 (Coiled-coil domain-containing protein mdt-28): WBPaper00051354
- mec-8: WBPaper00057064
- mef-2: WBPaper00004244
- mig-32: WBPaper00032908; WBPaper00064056
- mir-238: WBPaper00066207
- mir-239.2: WBPaper00066207
- mir-54: WBPaper00032927
- mir-55 (ncRNA): WBPaper00032927
- mir-56: WBPaper00032927
- misc-1: WBPaper00038273
- mob-4: WBPaper00061830
- mod-5: partial, WBPaper00038521
- mog-1: WBPaper00003410
- mon-2: WBPaper00062293
- mrp-5: WBPaper00036738
- mut-16: WBPaper00054914
- nfki-1: WBPaper00060445
- nfya-1: WBPaper00030771
- nfyb-1 (Nuclear transcription factor Y subunit nfyb-1): WBPaper00030771
- nfyc-1: WBPaper00029055; WBPaper00030771
- nhl-2: WBPaper00050903
- nhr-60: WBPaper00030774
- nhx-4: WBPaper00005421
- npp-1: WBPaper00026966
- nrde-2 (Nuclear exosome regulator NRDE2): WBPaper00060530
- nst-1: WBPaper00032132
- pals-22: WBPaper00059442
- pals-25: WBPaper00059442
- pan-1: WBPaper00040830
- par-4: WBPaper00055640
- pdhb-1: WBPaper00038374
- pmk-1 (Mitogen-activated protein kinase pmk-1): WBPaper00055163
- pmk-3: WBPaper00048972
- pph-5: WBPaper00040142; WBPaper00059745
- pqn-41: WBPaper00040855
- pqn-59: WBPaper00051310; WBPaper00062147
- pro-1: WBPaper00006484
- pros-1: WBPaper00046864
- prp-40: WBPaper00061804
- pry-1: WBPaper00060779
- puf-9: partial, WBPaper00005710
- rab-35: WBPaper00055285
- rab-5: WBPaper00036408
- rab-6.1: WBPaper00002319
- rab-7: WBPaper00030935
- rad-8: WBPaper00040163
- raga-1: WBPaper00036348
- ral-1: WBPaper00055163
- rap-1: WBPaper00055340
- rbr-2: WBPaper00049157
- rcq-5: WBPaper00006268
- ret-1 (Reticulon-like protein): WBPaper00050392
- rho-1: WBPaper00002066
- rle-1: WBPaper00064293
- rme-4: WBPaper00055285
- rnp-4: WBPaper00006367
- rom-1: WBPaper00024876
- rop-1: WBPaper00003364
- rpoa-2: WBPaper00044530
- rpt-5: WBPaper00066060
- rrp-8: WBPaper00053873; WBPaper00057242
- sax-7 (Fibronectin type-III domain-containing protein;Neuroglian): WBPaper00060449
- sbp-1: WBPaper00060800
- scav-3: WBPaper00065146
- scrm-1: partial, WBPaper00029228
- sec-24.1: WBPaper00050483
- set-2: WBPaper00005020
- set-4: WBPaper00050801
- sid-1: partial, WBPaper00005171
- sig-7: WBPaper00050005
- skr-1: WBPaper00005128
- sma-1: WBPaper00066745
- sma-9: WBPaper00006346
- smn-1: WBPaper00003775
- smu-1: WBPaper00004764
- smu-2: WBPaper00024265
- snx-3: WBPaper00040324
- sod-1 (Superoxide dismutase): WBPaper00032989
- sod-3: WBPaper00032062
- sop-2: WBPaper00005924
- sor-3: WBPaper00028988
- spat-3: WBPaper00064056
- spr-2: WBPaper00004474
- spt-16: WBPaper00055013
- sti-1: WBPaper00059745
- sup-26 (RRM domain-containing protein): WBPaper00037660
- swan-1: partial, WBPaper00028497
- swsn-1: WBPaper00004350
- swsn-2.2: WBPaper00042069
- swsn-4: WBPaper00004350
- syx-2: WBPaper00059987
- tam-1: WBPaper00003822
- tat-1: WBPaper00037899
- tat-5: WBPaper00032240
- tba-1: WBPaper00050344
- tba-2: WBPaper00050344
- tbb-2: WBPaper00027758; WBPaper00050344
- tiar-2: WBPaper00057142
- tlf-1: WBPaper00004351
- tni-1: partial, WBPaper00027758
- tra-4 (Zinc finger protein tra-4): WBPaper00028554
- trim-21: WBPaper00064325
- ubc-13: WBPaper00056674
- ubxn-1: WBPaper00029386
- ubxn-2: WBPaper00029386
- uev-3: WBPaper00036408
- unc-101: WBPaper00004278
- unc-37: WBPaper00002798; WBPaper00036225
- unc-84: WBPaper00003628; WBPaper00005172
- unc-85: WBPaper00031891; WBPaper00066721
- vhl-1: WBPaper00031981
- wee-1.3: partial, WBPaper00005504
- wrn-1: WBPaper00061101
- xbp-1: WBPaper00024285; WBPaper00029055
- zfp-1: WBPaper00049401
- ztf-3: WBPaper00029055 | uncertain, WBPaper00027683

Genes expressed here: WBPaper00061793 (4):
exos-2, crn-3, exos-1, dis-3

Genes expressed here: WBPaper00004261 (5):
rsp-1, rsp-2, rsp-4, rsp-5, rsp-6

Genes expressed here: WBPaper00004630 (6):
- hil-6 (Putative histone H1.6)
- hil-5 (Histone H1.5)
- hil-3 (Histone H1.3)
- hil-7 (Histone H1)
- hil-1 (Histone H1.X)
- hil-4 (Histone H1.4)

Genes expressed here: WBPaper00005281 (21):
aars-2, ain-1, ajm-1, attf-5, B0495.7, bath-38, casc-3, F13H8.2, F57A8.1, hpo-10, ifg-1, meg-3, memb-1, nsun-1, num-1, pqn-21, rbc-1, spk-1, suco-1, vps-45, Y105C5B.19

Genes expressed here: WBPaper00027758 (17):
acer-1, aco-2, aldo-2, col-178, cyc-1, eef-2, epi-1, F31D4.2, gpd-2, gpd-3, hsp-3, lea-1, nca-2, pck-2, pdi-2, T12G3.6, uggt-1

Genes expressed here: WBPaper00029055 (14):
C33A12.3 ceh-100 ceh-21 crh-1 dxbp-1 ess-2 F13C5.2 F29A7.6 F38C2.7 flwr-1 mrpl-40 trap-2 xpo-7 ZK512.4

Genes expressed here: WBPaper00036040 (12):
ape-1 ebp-2 F22E5.9 F29B9.8 F36A2.7 F53E10.6 insc-1 K10B3.1 pmpl-1 T26E3.4 Y43F8B.2 ZC443.3

Genes expressed here: WBPaper00044000 (5):
- cit-1.1 (Cyclin-T1.1)
- cdk-9 (putative cyclin-dependent kinase 9)
- spt-5 (Transcription elongation factor SPT5)
- cit-1.2 (Cyclin-T1.2)
- cdk-12 (Cyclin-dependent kinase 12)

Genes expressed here: WBPaper00056755 (4):
- dot-1.1 (Histone-lysine N-methyltransferase, H3 lysine-79 specific)
- nhr-48 (Nuclear hormone receptor family member nhr-48;Nuclear receptor domain-containing protein)
- ogt-1 (UDP-N-acetylglucosamine--peptide N-acetylglucosaminyltransferase;protein O-GlcNAc transferase)
- usp-48 (Ubiquitin carboxyl-terminal hydrolase usp-48)

Genes expressed here: WBPaper00056905 (6):
sqst-1, epg-5, epg-9, atg-18, epg-4, lgg-1

Genes expressed here: WBPaper00064201 (4):
- sna-1 (Small Nuclear RNA (snRNA) Associated protein)
- sna-2 (Small Nuclear RNA (snRNA) Associated protein)
- sna-3 (NADAR domain-containing protein)
- sut-1 (SUppressor of Tau pathology)

Structure: Cell
a cellular object that consists of subcellular components, expresses genes or functions.
Identifier: WBbt:0004017
Parent terms: is a C. elegans Cell and Anatomy
Child terms with annotated genes: gland cell (2488); epithelial cell (7643); muscle cell (6332); neuron (18435); linker_killer (1); hmc (3525); E lineage cell (114); pharyngeal cell (6721); coelomocyte (1329); accessory cell (4534); germ line (8408); intestinal cell (612); excretory cell (1072); blast cell (6692); DTC (1214); apoptotic cell (363); embryonic cell (11885); post-embryonic cell (1406); engulfing cell (3); hermaphrodite somatic gonadal cell (3467); syncytium precursor (973); syncytium (3832); male gonadal cell (246); proctodeal cell (7); somatic cell (91); M lineage cell (11); C lineage cell (2); D lineage cell (1); P lineage cell (5); Q lineage cell (3); AB lineage cell (8)
